# peptidase activator activity (GO:0016504)

Organism: Caenorhabditis elegans
Source: WormEnrichr library Coexpression Predicted GO Molecular Function 2018
Set type: genes predicted for the term from their co-expression with genes already linked to it

Genes (112):
rpoa-2 rpt-5 pas-1 mrp-4 ythc-2 nsun-5 npp-10 cpna-3 rpt-3 mex-6 pbs-2 drp-1 rpb-2 cdc-25.1 mut-7 nsf-1 dvc-1 T16G12.6 gmps-1 gtbp-1 pos-1 mrp-7 pmr-1 wdr-4 pas-4
rad-51 fzo-1 usp28 aka-1 pbs-5 puf-7 ima-2 mtm-6 wago-1 pbs-7 C01G5.5 zyg-11 spn-4 mes-1 ubh-4 mom-2 rpn-2 app-1 ufd-3 sqv-7 tdpt-1 edc-3 puf-6 zyg-9 eif-2A
flp-1 rpac-40 cpb-3 nish-1 disl-2 vps-35 npp-9 K11H12.9 pbs-6 xpd-1 fsn-1 vpr-1 zipt-7.1 depd-5 hira-1 tbcd-1 tbc-8 gld-3 cua-1 rpt-1 pfn-1 eel-1 tsen-54 uba-1 T05H10.1
algn-9 mex-5 cas-2 natc-1 npp-14 alkb-8 rpn-10 pold-1 glp-1 vps-16 cdc-48.1 skih-2 prg-1 trk-1 pgap-1 hpr-17 pbs-3 aos-1 erl-1 snpc-1.2 ooc-3 gop-1 imb-3 samp-1 tbb-1
rpn-1 acl-11 F23H11.2 msh-6 tbp-1 air-1 cogc-3 zipt-11 rrf-3 sep-1 ZK524.4 K12D12.5
